Organism: Danio rerio
Source: FishEnrichr library GO Molecular Function 2018
Set type: genes annotated to a Gene Ontology molecular function

Genes (59):
taar19s chrm4a taar20j hrh1 htr5aa htr5ab drd4b chrm1b or137-8 or90b1 taar14i or92a2 htr2cl1 chrm5b or90h4 htr1fb chrm2b htr2aa htr1aa or90b2 LOC101885642 htr2ab or92a1 or92a7 htr2b
taar19g htr6 si:dkeyp-3f10 htr7b or90e2 htr1ab or137-9 si:dkey-247m21 hrh2b chrm3a taar12m chrm5a si:ch73-151m17 or90d2 htr1b or90a1 chrm3b chrm1a htr4 or90d3 or90j1 or93a7 or93a1 taar10a htr1fa
htr2cl2 htr1e chrm2a htr7c htr1d taar10 taar20b1 parietopsin htr7a

Set: serotonin receptor activity (GO:0099589)
